GO term: import across plasma membrane
Species: Sus scrofa
Database: Gene Ontology annotations
Description: The directed movement of some substance from outside of a cell, across the plasma membrane and into the cytosol.
Identifier: GO:0098739
Parent terms: is a transmembrane transport; is a import into cell
Child terms with annotated genes: long-chain fatty acid import across plasma membrane (2); amino acid import across plasma membrane (24); carbohydrate import across plasma membrane (17); inorganic ion import across plasma membrane (71); oligopeptide import across plasma membrane (3); cyclic-GMP-AMP transmembrane import across plasma membrane (5); nucleoside import across plasma membrane (1); folate import across plasma membrane (2); biotin import across plasma membrane (2)
Aspect: biological process
Evidence codes: IEA electronic annotation

Genes annotated directly (1):
- TSPO2 (translocator protein 2): involved in, IEA

Further genes annotated to more specific terms (121):
SHOC2 ATP1A1 ZDHHC7 KCNJ12 SLC46A1 SLC2A5 SLC2A9 SLC39A12 SLC2A4 SLC5A6 CACNA1H LRRC8C SLC6A20 SLC6A5 TRPV4 SLC8A1 SLC39A4 KCNJ6 SLC1A2 SLC27A4 A0A287AXL4 SLC6A14 SLC39A11 SLC27A1 SLC1A4
TRPV1 ATP1A3 SLC22A2 SCNN1G KCNJ15 SLC9C1 LRRC8E SLC12A2 SLC1A6 TRPM4 SLC12A7 SCNN1B KCNJ5 KCNJ8 SLC9A3 CLTRN LOC102159834 CACNA1S CACNA1E KCNH2 SLC9A5 KCNJ2 ATP4B NALF1 SLC7A4
SLC22A4 SLC28A1 KCNJ11 SLC5A1 ATP1B2 TRPV5 SLC9A4 ATP1A2 SLC2A11 SLC9A6 SLC2A7 KCNJ10 LRRC8B SLC24A2 SLC2A10 KCNJ4 SLC5A2 SLC39A8 TRARG1 KCNK9 KCNQ1 KCNJ9 LRRC8A SLC2A3 SLC6A19
KCNJ14 SLC39A2 SLC38A1 ATP12A SLC7A11 SLC1A1 SCN5A SLC16A2 SLC2A1 KCNJ13 KCNE2 SCNN1A TRPV3 SLC2A2 KCNJ16 ATP1B1 SLC9A9 TRPM1 SLC39A5 SLC24A4 SLC9A1 SLC15A3 KCNJ3 SLC6A6 ATP1B3
ATP1A4 NALF2 SLC7A2 SLC1A5 SLC36A1 SLC7A8 SLC6A7 SLC1A3 ACE2 SLC39A14 SLC39A10 SLC15A2 SLC5A4 KCNJ1 SLC15A4 LRP2 HCN4 TRPM2 HCN2 SLC39A1 ATP4A
